# MLL3/4 complex

Organism: Bos taurus
Source: Gene Ontology annotations
Aspect: cellular component
Evidence codes: IBA biological aspect of ancestor; IEA electronic annotation

A protein complex that can methylate lysine-4 of histone H3, and which contains either of the protein subunits MLL3 or MLL4 in mammals, or equivalent in other species.

Genes annotated directly (3):
- KDM6B (lysine demethylase 6B): part of, IBA
- PAGR1 (PAXIP1 associated glutamate rich protein 1): part of, IBA
- PAXIP1 (PAX interacting protein 1): part of, IBA

Genes annotated directly: part of, IEA (5):
KMT2C RBBP5 DPY30 KMT2D ASH2L

Identifier: GO:0044666
Synonyms: Trr/COMPASS-like complex
Parent terms: is a histone methyltransferase complex
